tartrate:succinate antiporter activity
Escherichia coli K-12, Gene Ontology annotations

Enables the transfer of a solute or solutes from one side of a membrane to the other according to the reaction: tartrate(out) + succinate(in) = tartrate(in) + succinate(out).

Identifier: GO:0015516
Parent terms: is a succinate transmembrane transporter activity; is a antiporter activity; is a tartrate transmembrane transporter activity
Aspect: molecular function
Evidence codes: IDA direct assay

Genes annotated directly (1):
- ttdT (L-tartrate:succinate antiporter): enables, IDA PMID:17172328
